Organism: Homo sapiens
Source: Rat Genome Database disease ontology annotations
Evidence codes: IAGP association of genotype and phenotype

Genes annotated directly (1):
- COL4A1 (collagen type IV alpha 1 chain): IAGP from ClinVar

Further genes annotated to more specific terms (107):
DNMT3A DRD2 AFG2A CHD7 NOTCH3 CLCN1 SLC2A1 ESR1 DBH SLC25A42 MEF2D TRPV3 TBC1D24 ZFYVE26 LDLR HMOX2 PYCR1 MT-TH ADH4 TSC2 ACTG1 SUGCT EIF2B5 FHL5 SDHD
LRP1 NPPB PDGFRB CALCB NEXMIF TGFB2 ENO2 TNF SCN1A CC2D1A TRPM8 SLC20A2 IGHMBP2 CTC1 SLC25A46 NF1 PMPCA HNRNPU DGUOK KCND3 ABCG8 SPG7 PPP2R5D ANKRD11 PMM2
TAC1 HTR1F FOS MYH3 TRPV1 PPOX S100B PRDM16 SPOP KCNK18 ACVRL1 EDNRA HTR7 ORAI1 ATRX DYSF ATP1A2 MTHFR PDE3A ASTN2 QRICH1 SCN5A TNFRSF13B DSP HTR2A
WDR45 ARID1A CALCA PHACTR1 MFN1 BRWD3 FRMD5 MPPED2 DNAH1 GATA2 AFF2 CD40LG CACNA1A RELN ALPK1 TGFBR2 KCNMA1 TRRAP ALPL EHMT1 CRYBA1 GATA3 DSCAM MYH6 SMARCAL1
NUBPL DYRK1A MT-ND1 NOS3 SNIP1 KCNC1 STIM1

Disease: Primary Headache Disorders
Conditions in which the primary symptom is HEADACHE and the headache cannot be attributed to any known causes.
Identifier: DOID:9001144
Synonyms: Alarm Clock Headache; alarm clock headaches; Benign Cough Headache; Benign Cough Headaches; Benign Exertional Headache; Benign Exertional Headaches
Parent terms: is a Headache Disorders
Child terms with annotated genes: migraine (104); Trigeminal Autonomic Cephalalgias (2); Tension-Type Headache (2)
